# innate immune response

Organism: Mus musculus
Source: miEAA, miRPathDB GO Biological process mature

microRNAs (11):
- mmu-miR-582-5p
- mmu-miR-23b-3p
- mmu-miR-148b-3p
- mmu-miR-532-5p
- mmu-miR-135b-5p
- mmu-miR-133b-3p
- mmu-miR-369-5p
- mmu-miR-1960
- mmu-miR-135a-5p
- mmu-miR-378a-3p
- mmu-miR-152-3p
